Transcription factor: HMGA1 (high mobility group AT-hook 1)
Species: Homo sapiens
Database: ChEA3 tissue library, pancreas
Content: genes co-expressed with the factor in samples of this tissue

Co-expressed genes (300):
FANCE, KIFC1, HROB, ZBTB12, FANCG, SSRP1, PRR11, AHCY, CDT1, CDCA4, MYBL2, INCENP, CCNF, PACSIN3, RAD54L, E2F8, PPP1CA, PKM, TCF19, RP11-989E6.13, PLK1, TK1, H2AX, LMNB2, CDCA5,
FOXM1, TACC3, TPD52L2, AXL, TUBA1B, NCAPH, KIF22, TOP2A, SAE1, RACGAP1, MRGBP, HASPIN, RNF26, CCNA2, PPP1R14B, KIF2C, HDGF, SIX4, RMI2, CDC6, MCM2, KIF20A, E2F7, LBR, PHF19,
GTF2H4, ESPL1, CLIC1, CABLES2, IFNWP19, SPIN4, ADRB2, FEN1, TUBA1C, CDC25A, NCAPD2, MTA2, RALY, RHOF, FOSL1, ACTBP1, PSRC1, SIGMAR1, DLGAP5, MCM7, BCAR3, RP11-1166P10.1, CANT1, AC243687.1, TUBB,
E2F1, LMNB1, SNX5, MYOF, PRMT5, TDP1, EIF5A, MCM3, WDHD1, PLK4, CKAP2L, ACOT7, BAK1, IRAK1, TEDC2, TAF4, CDC20, PA2G4, HMGA1P3, TROAP, CDK1, C19orf33, VARS1, NRM, GINS1,
PPP2R5D, AURKA, CFL1, ZBTB45P2, GTSE1, CIT, CENPO, MCM10, UNG, MTHFD1, CPSF4, LIG1, MCM5, ATG16L1, RPL8, EME1, SNRPB, TOMM40, FTSJ1, TEAD4, RUMY3, RCOR1, DSN1, GALNT5, DTL,
RNASEH2A, KIF18B, ADISSP, CDCA7L, MCM4, ORC1, NCAPG2, BCL2L12, OTX1, KIF18A, NCAPD3, RAD51, KIF11, PSMD3, ATP5MF-PTCD1, POC1A, HNRNPAB, KMT5A, DSCC1, TEX19, EIF6, CPOX, CDCA8, ZNF488, PRC1,
CLMB, FANCI, RUVBL2, TUBG1, SUV39H1, NSD2, TIMELESS, TUBB4B, SPINDOC, BYSL, TICRR, DEPDC1B, KIF24, NCAPG, CXorf49, CXorf49B, ZWINT, TMPO, MGME1, SPAG5, UHRF1, POLA2, C19orf48P, C11orf68, HJURP,
ANKS6, HMGA1P1, P2RY2, RUMY1, IPO4, ALYREF, CDK2, ITGA6, DDX12P, HRCT1, TRAP1, ADRM1, FKBPL, EZH2, SHMT2, SMARCD2, PAICS, SACK1D, TP53, BORA, KRT8P14, BDNF, EZR, FADD, CDC45,
PHLDA1, EMD, EFTUD2, SHCBP1, FOXD1, OR8R1P, SIX1, ATP5MC1P4, MCIDAS, LBX2, DIAPH3, CDC25B, NELFE, ARHGAP23, NACC1, PTBP1, NUSAP1, ARMC6, POLD2, ATAD3A, AKT1S1, CCNE1, LY6K, FLII, CATSPER1,
MRPL12, MRPL4, RP11-424C20.2, HNRNPUL1, KCTD5, SLCO1B7, KRT8P7, KRT8P3, RHOD, BIRC5, CENPH, GPR87, HNRNPUL2, KIF23, RFWD3, ACSF2, GEMIN4, SNRPA, RBMS2, TRIM27, BZW2, HAUS4, BUB1B, RPS2, DLST,
FBXW9, BAG6, MEN1, NSDHL, HMGA1P6, PRMT1, DCBLD2, KRT8P33, SPC24, RBM42, XXBAC-BPG246D15.9, UBQLN4, HMBS, DLK2, ARHGAP11A, TESMIN, TCFL5, PPM1G, TPX2, PFN1, DNMBP, NAT10, AURKB, LRRC46, TRAIP,
RBM14, ZNF887P, DHCR7, FARSA, TCOF1, BCL2L1, NMU, GPR39, MCTS2, GSS, CTC-518B2.8, ATIC, CKAP2, TTI1, APEX2, RAB1B, CENPA, PKMYT1, ACTB, PUF60, ENTREP3, UBE2C, IGFL1, BANF1, NEMP2
